dolichyl pyrophosphate Glc1Man9GlcNAc2 alpha-1,3-glucosyltransferase activity
Macaca mulatta, Gene Ontology annotations

Catalysis of the addition of the second glucose residue to the lipid-linked oligosaccharide precursor for N-linked glycosylation; the transfer of glucose from dolichyl phosphate glucose (Dol-P-Glc) on to the lipid-linked oligosaccharide Glc(1)Man(9)GlcNAc(2)-PP-Dol.

Identifier: GO:0042283
Synonyms: dolichyl-P-Glc:Glc1Man9GlcNAc2-PP-dolichyl glucosyltransferase activity
Parent terms: is a dolichyl-phosphate-glucose-glycolipid alpha-glucosyltransferase activity
Aspect: molecular function
Evidence codes: IBA biological aspect of ancestor; IEA electronic annotation

Genes annotated directly (1):
- ALG8 (ALG8 alpha-1,3-glucosyltransferase): enables, IBA; IEA
